Organism: Homo sapiens
Source: DrugCentral

Targets (5):
- TOP2A (DNA topoisomerase II alpha): enzyme
- ABCG2 (ATP binding cassette subfamily G member 2 (JR blood group)): transporter
- ABCB1 (ATP binding cassette subfamily B member 1): transporter
- ABCC6 (ATP binding cassette subfamily C member 6): transporter
- ABCC1 (ATP binding cassette subfamily C member 1 (ABCC1 blood group)): transporter

Compound: daunorubicinol
